TMEM145 (Homo sapiens): relations recorded in MSigDB transcription factor motif sets

TMEM145 has its expression controlled by CEBPA; NR3C1; ZBTB14.